Gene group: Glutathione S-transferases
Species: Homo sapiens
Database: HGNC gene groups
Description: Glutathione S -transferases ( GSTs ), previously known as ligandins, comprise a family of eukaryotic and prokaryotic phase II metabolic isozymes best known for their ability to catalyze the conjugation of the reduced form of glutathione (GSH) to xenobiotic substrates for the purpose of detoxification. The GST family consists of three superfamilies: the cytosolic, mitochondrial, and microsomal — also known as MAPEG — proteins. Members of the GST superfamily are extremely diverse in amino acid sequence, and a large fraction of the sequences deposited in public databases are of unknown function. The Enzyme Function Initiative (EFI) is using GSTs as a model superfamily to identify new GST functions.  GSTs can constitute up to 10% of cytosolic protein in some mammalian organs. GSTs catalyse the conjugation of GSH — via a sulfhydryl group — to electrophilic centers on a wide variety of substrates in order to make the compounds more water-soluble. This activity detoxifies endogenous compounds such as peroxidised lipids and enables the breakdown of xenobiotics. GSTs may also bind toxins and function as transport proteins, which gave rise to the early term for GSTs, ligandin.
Identifier: HGNC group 1470
Child terms with annotated genes: Soluble glutathione S-transferases (GST) (29); Microsomal glutathione S-transferases (MGST) (3)

Soluble glutathione S-transferases (GST) (29):
GSTA1, GSTA10P, GSTA11P, GSTA12P, GSTA2, GSTA3, GSTA4, GSTA5, GSTA6P, GSTA7P, GSTA8P, GSTA9P, GSTK1, GSTM1, GSTM2, GSTM3, GSTM4, GSTM5, GSTO1, GSTO2, GSTO3P, GSTP1, GSTT1, GSTT2, GSTT2B,
GSTT3P, GSTT4, GSTZ1, HPGDS

Microsomal glutathione S-transferases (MGST) (3):
- MGST3 (microsomal glutathione S-transferase 3)
- MGST1 (microsomal glutathione S-transferase 1)
- MGST2 (microsomal glutathione S-transferase 2)
